Relations of Homo sapiens COL17A1 in curated interaction databases, through Pathway Commons

COL17A1 interacts with ACTN1 (BioGRID/HPRD) [PMID 11739652]; ACTN4 (BioGRID/HPRD) [PMID 11739652]; AP1B1 (BioGRID) [PMID 35831314]; CDH1 (BioGRID) [PMID 25468996]; CLSTN1 (HPRD) [PMID 12421765]; CSTF2T (IntAct/BioGRID) [PMID 32296183]; CTNND1 (BioGRID/HPRD) [PMID 10321838]; DSP (HPRD) [PMID 12482924]; DST (BioGRID) [PMID 10637308, 12482924]; EGFR (IntAct/BioGRID) [PMID 24189400]; GNS (BioGRID) [PMID 35831314]; H1-2 (BioGRID) [PMID 35831314]; HRAS (BioGRID) [PMID 30639242]; ITGA6 (HPRD) [PMID 7790367, 9500991, 9856810]; ITGB4 (BioGRID/HPRD) [PMID 9087447, 9500991, 9660880, 12482924]; KRT18 (BioGRID/HPRD) [PMID 10022517]; LAD1 (HPRD) [PMID 9665393]; LAIR2 (BioGRID) [PMID 33961781]; MAPK13 (IntAct/BioGRID) [PMID 32707033]; PIK3CA (IntAct) [PMID 34591642]; PLEC (HPRD) [PMID 12482924]; PLOD3 (IntAct/BioGRID) [PMID 32296183]; PNKP (IntAct/BioGRID) [PMID 32296183]; PPIL1 (IntAct/BioGRID) [PMID 32296183]; PPL (BioGRID/HPRD) [PMID 9521878].
COL17A1 interacts with RANBP2 (BioGRID) [PMID 35831314]; SPDL1 (BioGRID) [PMID 30258100]; UBE2O (BioGRID) [PMID 36273042]; UBQLN2 (IntAct/BioGRID) [PMID 32296183]; WHRN (IntAct/BioGRID) [PMID 32296183].